Organism: Homo sapiens
Source: Enrichr library Rummagene signatures
Set type: gene sets mined from supplementary tables of open-access papers
Resource: https://rummagene.com/

Labelled down (15):
TRAF4, TARBP2, TRAF7, ZFHX3, TCEA3, TLR3, UBD, TJP1, TRPM4, TRIM31, SEMA4G, WWC1, TGIF2, TPD52L1, VTN

Set: PMC6547541-13059 2019 1713 MOESM2 ESM.xlsx-Eig DN-Unnamed 74
Study: PMC6547541
